rhombomere 1 lateral wall
Mus musculus, Alliance of Genome Resources curated wild-type expression

Identifier: EMAPA:16482
Parent terms: is a rhombomere lateral wall; part of rhombomere 1
Child terms with annotated genes: rhombomere 1 mantle layer (1)
Aspect: anatomical structure

Genes expressed here (3):
- Crabp1 (cellular retinoic acid binding protein I): (TS15, RNA in situ) PMID:8287791
- Nkx1-2 (NK1 homeobox 2): (TS18, RNA in situ) PMID:7669696; (TS17, RNA in situ) PMID:7669696
- Sp5 (trans-acting transcription factor 5): (TS16, RNA in situ) PMID:11231070

Further genes annotated to more specific terms (1):
- Phox2b (paired-like homeobox 2b)
